Cell type: Urothelium, Kidney
Species: Mus musculus
Database: singleCellBase
Papers: Cell profiling of mouse acute kidney injury reveals conserved cellular responses to injury
Tissue: Kidney

Markers, PMID 32571916 (1):
Upk1b
